# SETBP1 (SET binding protein 1)

Organism: Homo sapiens
Source: ChEA3 tissue library, pancreas
Content: genes co-expressed with the factor in samples of this tissue

Co-expressed genes (300):
PCM1, NCOA1, APC, GPRIN3, BRAF, RNF150, ELL2, SOX5, CERKL, AFF1, TIAM1, JAKMIP2, BSN, SEC24D, DENND4A, FAM167A, WAC, TOX, PPP2R2B, LRRC4, FRY, VEZF1, HELZ, FRS2, TET2,
ZNF641, EPB41L3, RICTOR, MAP1B, UBE2D3, DSCAM, KMT2C, MYO3A, MAGI2, MAP2, RAB3B, MTSS1, KCND3, MAPK10, NFASC, NUDT3, PHF3, USF3, AKAP6, PEG3, LONRF2, TMOD1, LATS1, ARHGEF12, TNKS,
HIVEP2, PDZD8, RGS7, XRN1, RP11-382A20.3, DTNA, FAM135B, USP34, PLEKHA1, SIK3, UNC79, RUNX1T1, HYDIN2, MBD5, UNC80, GPATCH2L, PXK, RASGEF1B, SETD2, CPEB4, ST18, CACNA1D, ANKRD17, TMOD2, TRIM33,
KAT6A, ASH1L, FMN2, CLIP3, CEP68, PLEKHM3, BLTP1, WDFY3, WDR7, FOXN3, HLF, ARFGEF3, SOX6, SYNE1, AP3B2, ARMCX4, CACNB2, ZNF407, ATXN7, KCNAB1, SENP6, TRIM2, TNR, PARP8, PRR14L,
ATG2B, MCPH1, SPTB, RCAN3, ZNF571, EP300, FGF12, IDS, MAML3, MSI2, NRXN1, ARHGEF9, SGSM1, NR3C2, CLOCK, CREB3L2, DOP1A, PIAS1, SOS2, CCDC149, CA10, PIK3C3, RIMS2, MTMR3, POU6F2,
SAR1B, PTH2R, BCOR, MYO16, KSR2, VPS13C, LRP2BP, SATB1, GABRB3, CACNA1C, KCNC1, PGR, SCN3B, RAPGEF4, ELF2, SCN8A, PCBP3, IKZF4, MAP3K2, ARID1B, JMJD1C, TAB2, PCDHB16, HERC1, KDM4C,
TENM1, NAV1, ST8SIA3, MEF2A, SMARCA2, PDE4DIP, UBR3, PHF21A, RPS6KA3, TECTA, CADPS, PCLO, KCNJ6, TMEM132D, CNOT4, ZFP28, RAB36, HS6ST3, KLF7, FOXO1, HIPK2, MARF1, RAB21, TMED8, CNTNAP5,
ZNF516, ZC3H6, REV3L, ALK, TMEM178B, HIPK1, GRIA3, FNIP2, PAK3, AFF4, RP3-403A15.5, SDK1, ENPP1, FOXP1, NLGN1, STXBP1, SSBP2, DCAF10, BACH2, PCDH17, SNX29, NUTM2HP, GPR75, FOXP2, SPRED3,
SEMA6D, KIF5A, ENPP2, AAK1, ZZEF1, TSHZ1, ELAPOR1, HYDIN, HIVEP1, BRAP, VWA5A, ATMIN, RSBN1, SECISBP2L, ZRANB1, ABCC9, GNAI1, SH3BP5, MTMR7, ZNF555, DAO, SEC24B, LCOR, RNF180, USP15,
ATOSA, GALNT13, PDK3, CIPC, RPL12P20, MAMLD1, LRRTM2, RORA, CCSER2, DAPK2, FBXO25, RALGAPA1, OTUD7A, MFSD6, SYN1, GRIK2, NMNAT2, ESRRG, GATAD2B, ZC3H14, GAB2, EPC1, PPM1L, TDRP, STXBP5L,
ICA1L, FAM135A, ZNF585B, SLC8A3, TBC1D30, ZNF275, ZNF542P, RP11-382B18.5, KCNN3, DNAH6, KIAA1958, PDE3B, NCAM1, NPM1P30, CFAP91, AKAP11, RP11-927P21.12, PBX3, KANSL1, CREBRF, GOLM2, STAT4, IQSEC3, PELI2, SYT11,
CDON, BCL9, MACO1, UNC13A, COBLL1, LMO2, CTD-2554C21.2, SMAD4, PHC3, HIPK3, CPEB3, ZNF134, ABCB4, SLC35F4, PPP4R4, AMER3, ANKH, ZNF280B, FRMPD3, RAB3IP, NRCAM, NIM1K, EIF4E3, CLASP2, RP11-216M21.1
